# MP_INCREASED_CIRCULATING_OSTEOCALCIN_LEVEL

Organism: Mus musculus
Source: MSigDB 2026.2.Mm, Mammalian Phenotype Ontology

greater than the normal blood concentration of this noncollagenous protein hormone found in bone and dentin, which is secreted by osteoblasts

Members (6):
Adipoq, Bmal1, Mgp, Nos3, Siglec15, Tmem64

Exact source: MP:0030984
